Organism: Danio rerio
Source: Gene Ontology annotations
Aspect: biological process
Evidence codes: ISS sequence or structural similarity

Genes annotated directly (3):
- notum1a (notum, palmitoleoyl-protein carboxylesterase a): involved in, ISS
- notum1b (notum, palmitoleoyl-protein carboxylesterase b): involved in, ISS
- notum2 (notum pectinacetylesterase 2): involved in, ISS

GO term: protein depalmitoleylation
The removal of palmitoleyl group, a 16-carbon monounsaturated fatty acid (C16:1), from a lipoprotein.
Identifier: GO:1990697
Parent terms: is a protein deacylation; is a lipoprotein catabolic process
